# exonuclease activity (GO:0004527)

Organism: Caenorhabditis elegans
Source: WormEnrichr library GO Molecular Function 2018
Set type: genes annotated to a Gene Ontology molecular function

Genes (19):
cpsf-3, crn-4, crn-5, eol-1, exo-3, fan-1, hpr-9, jkk-1, mre-11, mrt-1, mrt-2, mut-7, polg-1, polq-1, rad-50, W05H12.2, wrn-1, xrn-2, ZK1098.3
